Organism: Caenorhabditis elegans
Source: Alliance of Genome Resources curated wild-type expression

Genes expressed here (14):
- mir-240 (ncRNA): (Nematoda Life Stage, in situ reporter) PMID:23141108
- gly-14 (Alpha-1,3-mannosyl-glycoprotein 2-beta-N-acetylglucosaminyltransferase): (Nematoda Life Stage, in situ reporter) PMID:9867843
- cpr-1 (Gut-specific cysteine proteinase): (Nematoda Life Stage, in situ reporter) PMID:9761670
- clec-42 (Deleted in malignant brain tumors 1 protein-like): (larva Ce, in situ reporter) PMID:33793670
- K04F10.2 (Protein KATNIP homolog): (Nematoda Life Stage, in situ reporter) PMID:26714646
- F53H8.3 (Major facilitator superfamily (MFS) profile domain-containing protein): (Nematoda Life Stage, in situ reporter) PMID:11997343
- srh-2 (G protein-coupled receptor;Serpentine Receptor, class H): (Nematoda Life Stage, immunohistochemistry) PMID:7781887
- clec-43 (CUB domain-containing protein): (Nematoda Life Stage, in situ reporter) PMID:33793670
- elt-2 (Transcription factor elt-2): (Nematoda Life Stage, in situ reporter) PMID:9659934; (Nematoda Life Stage, immunohistochemistry) PMID:9659934
- rpl-5 (Large ribosomal subunit protein uL18): (Nematoda Life Stage, in situ reporter) PMID:11997343
- nhr-178 (Nuclear Hormone Receptor family): (Nematoda Life Stage, in situ reporter) PMID:20461074
- mir-786 (ncRNA): (Nematoda Life Stage, in situ reporter) PMID:23141108
- nhr-79 (Nuclear hormone receptor family member nhr-79;Nuclear receptor domain-containing protein): (Nematoda Life Stage, in situ reporter) PMID:11997343
- clec-4 (C-type LECtin): (L4 larva Ce, in situ reporter) PMID:33793670; (adult Ce, in situ reporter) PMID:33793670

Structure: int1VR
Intestinal cell
Identifier: WBbt:0004355
Parent terms: is a intestinal cell
